Gene set: PMC2971525__F1
Species: Homo sapiens
Database: Harmonizome dataset PFOCR Pathway Figure Associations 2023
Description: DNA Damage Response (DDR) pathways in normal and malignant cells (Pathway Figure Optical Character Recognition, )
Study: PMC2971525
Link: https://pfocr.wikipathways.org/figures/PMC2971525__F1.html
Set type: pathway

Genes (7):
- ATR (ATR checkpoint kinase)
- BAX (BCL2 associated X, apoptosis regulator)
- CDC25A (cell division cycle 25A)
- CDC25C (cell division cycle 25C)
- CDK2 (cyclin dependent kinase 2)
- FAS (Fas cell surface death receptor)
- FOXO1 (forkhead box O1)
